Disease: Parkinson's disease 4
Species: Xenopus tropicalis
Database: Alliance of Genome Resources disease annotations
Description: A late onset Parkinson disease that has material basis in heterozygous triplication of the SNCA gene, which encodes alpha-synuclein, on chromosome 4q22.
Identifier: DOID:0060895
Synonyms: autosomal dominant Lewy body Parkinson's disease 4; autosomal dominant Lewy body Parkinson disease 4; autosomal dominant Parkinson's disease 4; autosomal dominant Parkinson disease 4; PARK4
Parent terms: is a autosomal dominant disease; is a late onset Parkinson's disease; is a Lewy body dementia
Evidence codes: IEA electronic annotation

Associated genes (1):
- snca (synuclein alpha): implicated via orthology, IEA based on SNCA (Hsa), Snca (Mmu)
